Organism: Mus musculus
Source: TFLink, small- and large-scale evidence

Targets (10):
3110070M22Rik, Blcap, Herc3, Nap1l5, Nnat, Plagl1, Polrmt, Tmem267, Usp29, Zrsr2-ps1

Transcription factor: Znf445 (zinc finger protein 445)
